Phenotype: abnormal forebrain
Species: Xenopus laevis
Database: Xenbase phenotype annotations
Description: Abnormality of forebrain.
Identifier: XPO:0100617
Synonyms: abnormality of forebrain

Genes whose perturbation gives this phenotype (2):
- rmnd5a.S (required for meiotic nuclear division 5 homolog A S homeolog): morpholino injection PMID:35543155
- rmnd5a.L (required for meiotic nuclear division 5 homolog A L homeolog): morpholino injection PMID:35543155
